Organism: Homo sapiens
Source: Enrichr library Rummagene signatures
Set type: gene sets mined from supplementary tables of open-access papers
Resource: https://rummagene.com/

Labelled down (124):
SOCS3 TNFRSF11B PIK3R5 IKBKB CSF1R TNF JUN MAP3K14 FOS JUND PIK3CG PIK3CD PIK3CB FYN SPI1 ITGB3 LILRA4 TAB2 RAC1 PPP3CB FCGR1A TREM2 PIK3CA FCGR3A NOX1
AKT2 SIRPA TRAF2 FOSL1 JAK1 SOCS1 CHUK LILRB5 MAP2K1 TGFB1 STAT2 SIRPB1 CSF1 TNFRSF11A CAMK4 TNFSF11 IFNB1 TNFRSF1A FOSL2 NOX3 IFNGR1 IFNAR1 PIK3R3 LCP2 LILRA1
SQSTM1 IL1A TGFBR2 FCGR1BP AKT3 PIK3R2 LILRA2 GAB4 MAPK1 MAP2K7 IFNG FCGR3B FCGR2B NFATC2 BLNK GAB2 LILRB2 FOSB NFKB1 LCK MAPK3 IKBKG MAPK12 TGFB2 CREB1
JUNB CYBA FCGR2C FHL2 NFATC1 RELB IRF9 MAPK11 IL1R1 CALCR TYK2 MITF AKT1 TAB1 CYLD GRB2 IL1B RELA MAPK10 TEC IFNAR2 BTK LILRA6 FCGR2A MAPK13
MAPK8 SYK OSCAR NCF4 MAPK14 NCF2 PPP3CA MAPK9 MAP2K6 PPARG NFKB2 LILRA3 TRAF6 CYBB IFNGR2 NFKBIA TYROBP MAP3K7 PLCG2 LILRB1 PIK3R1 SIRPG ACP5 CTSK

Gene set: PMC4496176-oncotarget-06-8687-s002.xls-breast down-regulated-Unnamed 103
Study: PMC4496176
